calyculin A
Homo sapiens, DSigDB

Evidence: text mining of abstracts

Genes named with it (7):
- AURKB (aurora kinase B): PMID 22913526, 20870731, 20717744, 20516032, 22216226
- F7 (coagulation factor VII): PMID 21427225, 20206270, 24627475, 20015946, 23643747, 19923221
- MMVP1 (myxomatous mitral valve prolapse 1): PMID 21177848, 22590927, 19616582, 20833141, 22061964, 23215350
- PPP1R2 (protein phosphatase 1 regulatory inhibitor subunit 2): PMID 24974231, 23506001, 22933303, 22229648, 23250865, 22061964
- PPP2CB (protein phosphatase 2 catalytic subunit beta): PMID 21771889, 21677169, 24296757, 22581840, 23298795, 23383345
- PRRT2 (proline rich transmembrane protein 2): PMID 22913526, 19616582, 20833141, 22587992, 20331435, 20398630
- RNY4 (RNA, Ro60-associated Y4): PMID 22713760, 22590927, 20206270, 20833141, 23215350, 24627475
